Organism: Xenopus tropicalis
Source: Alliance of Genome Resources disease annotations
Evidence codes: IEA electronic annotation

Associated genes (1):
- eif2ak3 (eukaryotic translation initiation factor 2 alpha kinase 3): implicated via orthology, IEA based on EIF2AK3 (Hsa), Eif2ak3 (Mmu)

Disease: Wolcott-Rallison syndrome
A syndrome that is characterized by permanent neonatal diabetes mellitus with multiple epiphyseal dysplasia, osteoporosis, growth retardation and frequently hepatic and renal dysfunction that has material basis in homozygous mutation in the eukaryotic translation initiation factor 2 alpha kinase 3 (EIF2AK3) gene on chromosome 2p11.2.
Identifier: DOID:0090060
Synonyms: EIF2AK3-related condition; IDDM-MED syndrome; multiple epiphyseal dysplasia with early-onset diabetes mellitus; Wolcott-Rallison dysplasia
Parent terms: is a autosomal recessive disease; is a syndrome; is a osteochondrodysplasia; is a type 1 diabetes mellitus
